# ARHGAP30

Organism: Homo sapiens
Source: Harmonizome dataset Pathway Commons Protein-Protein Interactions
Set type: interacting protein
Association: protein-protein associations from low-throughput or high-throughput protein-protein interaction data
Measurement: association by data aggregation

Rho GTPase activating protein 30.  (NCBI Entrez Gene Database, 257106)

Genes (19):
CDC42 RAC2 RAC3 RHOA RHOB RHOBTB1 RHOBTB2 RHOC RHOD RHOF RHOG RHOH RHOJ RHOQ RHOT1 RHOT2 RHOU RHOV UBC

Link: http://www.ncbi.nlm.nih.gov/gene/257106
